Organism: Homo sapiens
Source: CellMarker 2.0
Tissue: Eye
Condition: normal

Marker genes (1):
- CD34 (CD34 molecule): review (PMID 34280556)

Cell type: Haematopoietic progenitor cell, Eye
Papers: Exploring the choroidal vascular labyrinth and its molecular and structural roles in health and disease. Progress in retinal and eye research 2021 (PMID 34280556)
